Relations of Homo sapiens ATXN2L in curated interaction databases, through Pathway Commons

ATXN2L interacts with AAMDC (BioGRID) [PMID 24981860]; ABCE1 (BioGRID) [PMID 25659154]; ACE2 (BioGRID) [PMID 36057605]; ACTA1 (IntAct) [PMID 26184334]; ADA (BioGRID) [PMID 26344197]; AHCY (IntAct) [PMID 28877994]; AIMP2 (BioGRID) [PMID 31792442]; AP2M1 (BioGRID) [PMID 24189400]; ARHGAP24 (BioGRID) [PMID 36168627]; ASCC3 (HPRD) [PMID 17000644]; ATF1 (BioGRID) [PMID 25192599]; ATXN1 (IntAct/BioGRID/HPRD) [PMID 16713569]; ATXN2 (IntAct/BioGRID/HPRD) [PMID 17000644, 23209657, 24981860, 26184334]; ATXN3 (BioGRID) [PMID 30455355]; BAP1 (BioGRID) [PMID 35446349]; BMI1 (IntAct/BioGRID) [PMID 24457600, 34316702]; BOLL (IntAct/BioGRID) [PMID 32296183]; BRCA1 (BioGRID) [PMID 26831064]; BRD4 (BioGRID) [PMID 31239290]; BTF3 (BioGRID) [PMID 33644029]; BTRC (BioGRID) [PMID 36199071]; C1orf35 (BioGRID) [PMID 24981860]; CAPZB (BioGRID) [PMID 35271311]; CBX4 (BioGRID) [PMID 24981860]; CCNA1 (IntAct) [PMID 17353931].
ATXN2L interacts with CCNF (BioGRID) [PMID 36114006]; CCNT1 (IntAct/BioGRID) [PMID 24981860]; CCNT2 (BioGRID) [PMID 24981860]; CCP110 (IntAct) [PMID 35709258]; CDH1 (BioGRID) [PMID 25468996]; CDK9 (BioGRID) [PMID 24981860]; CEP135 (IntAct) [PMID 35709258]; CEP63 (IntAct) [PMID 35709258]; CFTR (IntAct/BioGRID) [PMID 17110338, 31324722, 36012204]; CIT (BioGRID) [PMID 31586073]; CLK3 (HPRD) [PMID 17000644]; CPSF6 (BioGRID) [PMID 24981860]; CPSF7 (BioGRID) [PMID 24981860]; CSNK1D (BioGRID) [PMID 24981860]; CTNNB1 (BioGRID) [PMID 27684187]; CTTN (IntAct/BioGRID) [PMID 24981860, 28877994]; CUL3 (IntAct/BioGRID) [PMID 21145461]; DAZL (BioGRID) [PMID 29395067]; DCAF13 (BioGRID) [PMID 24981860]; DCP1A (BioGRID) [PMID 24981860]; DCP1B (IntAct/BioGRID) [PMID 24981860, 26184334]; DDB2 (HPRD) [PMID 17000644]; DDX17 (BioGRID) [PMID 26344197]; DDX42 (BioGRID) [PMID 24981860]; DDX5 (BioGRID) [PMID 26344197].
ATXN2L interacts with DDX56 (BioGRID) [PMID 24981860]; DDX6 (IntAct/BioGRID) [PMID 23209657, 24778252, 24981860, 26184334, 26186194, 35271311]; DICER1 (IntAct) [PMID 21858095]; DOT1L (BioGRID) [PMID 35850772]; DPF2 (BioGRID) [PMID 28533407]; E2F4 (BioGRID) [PMID 35253629]; ECT2 (BioGRID) [PMID 31586073]; EDC3 (IntAct/BioGRID) [PMID 24981860, 26184334]; EDC4 (IntAct) [PMID 26184334]; EIF4ENIF1 (IntAct) [PMID 26184334]; EIF5A (BioGRID) [PMID 24981860]; EPB41L2 (BioGRID) [PMID 24981860]; EPOR (IntAct/BioGRID/HPRD) [PMID 11784712]; EPS8L2 (BioGRID) [PMID 35831314]; ESR1 (BioGRID) [PMID 33731348]; ESR2 (BioGRID) [PMID 29509190]; EVL (BIND) [PMID 15656790]; FAM76A (BioGRID) [PMID 24981860]; FAM76B (BioGRID) [PMID 24981860]; FAM98A (IntAct/BioGRID/HPRD) [PMID 17000644, 29992460, 33961781]; FBLN5 (BioGRID) [PMID 33961781]; FHL2 (BioGRID) [PMID 33961781]; FIP1L1 (BioGRID) [PMID 24981860]; FMR1 (IntAct/BioGRID) [PMID 26949739, 29395067, 32525608]; FOXA1 (BioGRID) [PMID 30572598].
ATXN2L interacts with FUS (IntAct/BioGRID) [PMID 25192599, 27460707]; FXR1 (BioGRID) [PMID 29395067]; FXR2 (IntAct) [PMID 26184334]; FZR1 (BioGRID) [PMID 33306668]; G3BP1 (IntAct/BioGRID) [PMID 19615732, 23209657, 24981860, 26777405, 29395067]; G3BP2 (IntAct/BioGRID) [PMID 19615732, 24981860, 26184334, 26186194, 28514442, 33961781 and 1 more]; GALNS (BioGRID) [PMID 26344197]; GGH (BioGRID) [PMID 35831314]; GLDC (BioGRID) [PMID 34244482]; GMPPB (BioGRID) [PMID 35831314]; H3C13 (BioGRID) [PMID 29104064]; H3C14 (BioGRID) [PMID 29104064]; H3C15 (BioGRID) [PMID 29104064]; HADHA (BioGRID) [PMID 21988832]; HEXIM1 (IntAct/BioGRID) [PMID 24981860, 29845934]; HNRNPA2B1 (BioGRID) [PMID 35831314]; HNRNPA3 (BioGRID) [PMID 35831314]; HNRNPH1 (IntAct) [PMID 26184334]; HOXA1 (IntAct/BioGRID) [PMID 21653829]; HSF1 (BioGRID) [PMID 36339263]; HSPA8 (BioGRID) [PMID 32687490]; HTT (IntAct/BioGRID) [PMID 25959826]; IMMP1L (IntAct/BioGRID) [PMID 31617661]; INSIG1 (BioGRID) [PMID 32322062]; ISG15 (BioGRID) [PMID 16009940, 33024031].
ATXN2L interacts with ITGA4 (BioGRID) [PMID 22623428]; JUN (BioGRID) [PMID 24981860]; KATNBL1 (BioGRID) [PMID 33961781]; KBTBD4 (BioGRID) [PMID 33417871]; KCNK3 (IntAct) [PMID 36012204]; KHDRBS1 (BioGRID) [PMID 26344197]; KIF14 (BioGRID) [PMID 31586073]; KIF23 (BioGRID) [PMID 31586073]; KLHL20 (BioGRID) [PMID 26186194]; KMT5C (IntAct/BioGRID) [PMID 24981860]; KRTAP12-4 (IntAct/BioGRID) [PMID 32296183]; LARP7 (BioGRID) [PMID 26725010]; LBX1 (HPRD) [PMID 17000644]; LCTL (IntAct) [PMID 26184334]; LIN28A (IntAct) [PMID 34816099]; LRPAP1 (HPRD) [PMID 17000644]; LRRC59 (BioGRID) [PMID 32788342]; LRRK2 (IntAct) [PMID 31046837]; LSM12 (IntAct/BioGRID) [PMID 24981860, 26184334, 26344197, 29395067, 33961781, 35271311]; LSM14A (IntAct) [PMID 26184334]; LSM14B (IntAct) [PMID 26184334]; MCAT (HPRD) [PMID 17000644]; MCRIP1 (IntAct/BioGRID) [PMID 26184334, 35271311]; MCRIP2 (IntAct/BioGRID) [PMID 26184334, 33961781]; MECP2 (BioGRID) [PMID 24981860].
ATXN2L interacts with MEIS1 (HPRD) [PMID 17000644]; MEPCE (BioGRID) [PMID 24981860]; METTL17 (BioGRID) [PMID 24981860]; MEX3B (BioGRID) [PMID 29395067]; MEX3C (BioGRID) [PMID 26471122]; MFAP1 (BioGRID) [PMID 24981860]; MIR1-1 (BioGRID) [PMID 28431233]; MIR10B (BioGRID) [PMID 28431233]; MIR128-1 (BioGRID) [PMID 28431233]; MIR128-2 (BioGRID) [PMID 28431233]; MIR15B (BioGRID) [PMID 28431233]; MIR16-2 (BioGRID) [PMID 28431233]; MIR17 (BioGRID) [PMID 28431233]; MIR19A (BioGRID) [PMID 28431233]; MIR200C (BioGRID) [PMID 28431233]; MIR205 (BioGRID) [PMID 28431233]; MIR20B (BioGRID) [PMID 28431233]; MIR21 (BioGRID) [PMID 28431233]; MIR214 (BioGRID) [PMID 28431233]; MIR25 (BioGRID) [PMID 28431233]; MIR31 (BioGRID) [PMID 28431233]; MIR34A (BioGRID) [PMID 28431233]; MIR34B (BioGRID) [PMID 28431233]; MIR363 (BioGRID) [PMID 28431233]; MIR7-2 (BioGRID) [PMID 28431233].
ATXN2L interacts with MIR7-3 (BioGRID) [PMID 28431233]; MIR98 (BioGRID) [PMID 28431233]; MIRLET7A1 (BioGRID) [PMID 28431233]; MIRLET7A2 (BioGRID) [PMID 28431233]; MIRLET7A3 (BioGRID) [PMID 28431233]; MIRLET7B (BioGRID) [PMID 28431233]; MIRLET7C (BioGRID) [PMID 28431233]; MIRLET7D (BioGRID) [PMID 28431233]; MIRLET7E (BioGRID) [PMID 28431233]; MIRLET7F1 (BioGRID) [PMID 28431233]; MIRLET7F2 (BioGRID) [PMID 28431233]; MIRLET7G (BioGRID) [PMID 28431233]; MIRLET7I (BioGRID) [PMID 28431233]; MKRN1 (BioGRID) [PMID 31640799]; MNDA (IntAct/BioGRID) [PMID 25665578]; MPL (IntAct/BioGRID/HPRD) [PMID 11784712]; MYC (BioGRID) [PMID 35013218]; MYCN (BioGRID) [PMID 35013218]; MYH4 (IntAct) [PMID 26184334]; MYO6 (BioGRID) [PMID 35831314]; NAA40 (BioGRID) [PMID 33916271]; NAPA (IntAct) [PMID 28877994]; NAPG (IntAct) [PMID 28877994]; NBEAL2 (IntAct) [PMID 29187380]; NCBP1 (IntAct) [PMID 32960270].
ATXN2L interacts with NCBP3 (IntAct) [PMID 32960270]; NCOR2 (HPRD) [PMID 17000644]; NDC80 (IntAct/BioGRID) [PMID 24981860]; NDN (IntAct/BioGRID) [PMID 32529326]; NHERF2 (BioGRID) [PMID 26344197]; NONO (BioGRID) [PMID 24981860]; NSRP1 (BioGRID) [PMID 24981860]; NTRK1 (BioGRID) [PMID 25921289]; NUDT21 (BioGRID) [PMID 24981860]; NUFIP2 (IntAct/BioGRID/HPRD) [PMID 17000644, 24981860, 26184334, 28514442, 29395067, 33961781 and 1 more]; NUPR1 (BioGRID) [PMID 32780723]; ODF2 (IntAct) [PMID 35709258]; OGDH (HPRD) [PMID 17000644]; OGT (BioGRID) [PMID 32994395]; PABPC1 (IntAct/BioGRID) [PMID 23209657, 26184334, 26344197, 35271311]; PABPC3 (IntAct) [PMID 26184334]; PABPC4 (IntAct/BioGRID) [PMID 26184334, 26344197, 35271311]; PAPOLA (BioGRID) [PMID 35831314]; PAPSS2 (BioGRID) [PMID 35831314]; PATL1 (IntAct) [PMID 26184334]; PBXIP1 (HPRD) [PMID 17000644]; PCBP1 (BioGRID) [PMID 27684187]; PEG10 (BioGRID) [PMID 34467244]; PHB1 (BioGRID) [PMID 27025967]; PHGDH (IntAct) [PMID 28877994].
ATXN2L interacts with PHLPP1 (BioGRID) [PMID 33397691]; PINK1 (BioGRID) [PMID 31300519]; PLEC (BioGRID) [PMID 35831314]; PLEKHA4 (BioGRID) [PMID 31091453]; PLEKHA7 (IntAct) [PMID 28877994]; PLOD1 (BioGRID) [PMID 35831314]; PLOD2 (BioGRID) [PMID 35831314]; PML (HPRD) [PMID 17000644]; POP1 (BioGRID) [PMID 24981860]; POT1 (BioGRID) [PMID 20811636]; PPIL4 (BioGRID) [PMID 24981860]; PPP1R10 (BioGRID) [PMID 24981860]; PPP2R2B (IntAct/BioGRID) [PMID 19156129]; PPP2R2D (IntAct/BioGRID) [PMID 19156129]; PRC1 (BioGRID) [PMID 31586073]; PRKD2 (BioGRID) [PMID 30652415]; PRKN (BioGRID) [PMID 35256949, 35987950]; PRMT1 (BioGRID) [PMID 34728620]; PRP4K (BioGRID) [PMID 24981860]; PRPF40A (BioGRID) [PMID 24981860]; PSPC1 (BioGRID) [PMID 24981860]; PTCHD1 (IntAct) [PMID 36769003]; PTPN23 (BioGRID) [PMID 35831314]; PUM1 (BioGRID) [PMID 29395067]; RAF1 (BioGRID) [PMID 36244648].
ATXN2L interacts with RB1CC1 (BioGRID) [PMID 34226595]; RBM25 (BioGRID) [PMID 24981860]; RBM33 (HPRD) [PMID 17000644]; RBM39 (BioGRID) [PMID 28302793]; RBMS1 (BioGRID) [PMID 29395067]; RC3H1 (BioGRID) [PMID 30209976]; RC3H2 (BioGRID) [PMID 30209976]; RCBTB2 (BioGRID) [PMID 35271311]; RECQL4 (BioGRID) [PMID 29229926]; RLF (HPRD) [PMID 17000644]; RNF103 (BioGRID) [PMID 32614325]; RNF113A (BioGRID) [PMID 35819319]; RNF31 (BioGRID) [PMID 27545878]; RNF4 (BioGRID) [PMID 29180619]; RPL23A (BioGRID) [PMID 24981860]; RPL29 (IntAct) [PMID 26184334]; RPL8 (BioGRID) [PMID 24981860]; RPN1 (IntAct) [PMID 28877994]; RPRD1B (IntAct) [PMID 28877994]; RPS19 (BioGRID) [PMID 24981860]; RPS20 (BioGRID) [PMID 34079125]; RPSA (IntAct) [PMID 28877994]; RRBP1 (IntAct) [PMID 28877994]; RSPRY1 (IntAct) [PMID 28877994]; SAFB (IntAct) [PMID 28877994].
ATXN2L interacts with SART1 (BioGRID) [PMID 24981860]; SDC4 (IntAct) [PMID 28877994]; SEC13 (IntAct) [PMID 28877994]; SEC23A (IntAct) [PMID 28877994]; SEC23B (IntAct) [PMID 28877994]; SEC24C (IntAct) [PMID 28877994]; SEH1L (IntAct) [PMID 28877994]; SEMA7A (IntAct) [PMID 28877994]; SEPHS1 (IntAct) [PMID 28877994]; SEPTIN2 (IntAct) [PMID 28877994]; SEPTIN7 (IntAct) [PMID 28877994]; SERBP1 (BioGRID) [PMID 34079125]; SERPINH1 (IntAct) [PMID 28877994]; SET (IntAct) [PMID 28877994]; SETD1A (IntAct) [PMID 28877994]; SF1 (IntAct) [PMID 28877994]; SFN (IntAct/BioGRID) [PMID 36931259]; SFPQ (IntAct) [PMID 26184334, 28877994]; SGF29 (IntAct) [PMID 28877994]; SGTA (IntAct) [PMID 28877994]; SH3GL1 (IntAct) [PMID 28877994]; SH3KBP1 (IntAct) [PMID 28877994]; SHKBP1 (IntAct) [PMID 28877994]; SIPA1L3 (IntAct) [PMID 28877994]; SIRT6 (BioGRID) [PMID 34244565].
ATXN2L interacts with SIRT7 (BioGRID) [PMID 22586326]; SLBP (IntAct) [PMID 28877994]; SLMAP (BioGRID) [PMID 35271311]; SMAD3 (IntAct/BioGRID) [PMID 18729074]; SMN1 (IntAct) [PMID 28877994]; SMN2 (IntAct) [PMID 28877994]; SMTN (IntAct) [PMID 28877994]; SNIP1 (BioGRID) [PMID 24981860]; SNRNP70 (IntAct) [PMID 28877994]; SNRPD3 (IntAct) [PMID 26184334]; SNW1 (IntAct) [PMID 28877994]; SNX9 (IntAct) [PMID 28877994]; SORBS1 (IntAct) [PMID 28877994]; SORBS2 (IntAct) [PMID 28877994]; SOX2 (BioGRID) [PMID 21280222]; SP100 (IntAct/BioGRID) [PMID 24981860]; SPDL1 (BioGRID) [PMID 30258100]; SPINT1 (IntAct) [PMID 28877994]; SPOP (BioGRID) [PMID 32905556]; SPTAN1 (IntAct) [PMID 28877994]; SPTBN1 (IntAct) [PMID 28877994]; SQSTM1 (IntAct) [PMID 28877994]; SRC (IntAct) [PMID 28877994]; SRRM2 (IntAct) [PMID 26184334, 28877994]; SRRT (IntAct) [PMID 28877994].
ATXN2L interacts with SSR1 (IntAct) [PMID 28877994]; STAU1 (BioGRID) [PMID 36232890]; STK17B (IntAct/BioGRID) [PMID 26496610]; STOML2 (IntAct) [PMID 28877994]; STON2 (IntAct) [PMID 28877994]; STXBP2 (BioGRID) [PMID 35831314]; SUMO2 (HPRD) [PMID 17000644]; SUMO3 (IntAct) [PMID 17000644]; TAF2 (BioGRID) [PMID 24981860]; TAGLN (IntAct) [PMID 32774160]; TARDBP (BioGRID) [PMID 20020773]; TCEAL4 (IntAct/BioGRID) [PMID 26496610]; TES (BIND) [PMID 15656790]; TFAP2C (IntAct) [PMID 24835590]; TIPARP (BioGRID) [PMID 35439318]; TMPO (BioGRID) [PMID 28902428]; TNIP2 (BioGRID) [PMID 27609421]; TOMM40 (HPRD) [PMID 17000644]; TOP1 (BioGRID) [PMID 24981860]; TOX4 (BioGRID) [PMID 24981860]; TRIM25 (IntAct) [PMID 22810585]; TRIM50 (BioGRID) [PMID 28431233]; TRIM67 (BioGRID) [PMID 36215168]; TSPYL5 (IntAct/BioGRID) [PMID 24981860]; TSR1 (HPRD) [PMID 17000644].
ATXN2L interacts with UBAP2L (BioGRID) [PMID 29395067]; UBR5 (BioGRID) [PMID 28689657]; UCHL1 (BioGRID) [PMID 32120844]; UNK (BioGRID) [PMID 29395067]; VCAM1 (IntAct/BioGRID) [PMID 19738201, 22623428]; WDR82 (BioGRID) [PMID 24981860]; WWP2 (BioGRID) [PMID 31048545]; XIAP (BioGRID) [PMID 30778852]; YBX1 (IntAct) [PMID 23986595, 25497084, 26184334]; YTHDF2 (BioGRID) [PMID 29395067]; YWHAB (IntAct/BioGRID) [PMID 36931259]; YWHAE (IntAct/BioGRID) [PMID 36931259]; YWHAG (IntAct/BioGRID) [PMID 36931259]; YWHAH (IntAct/BioGRID) [PMID 36931259]; YWHAQ (IntAct/BioGRID) [PMID 36931259]; YWHAZ (BioGRID) [PMID 36931259]; YY1 (BioGRID) [PMID 24981860]; ZBTB10 (BioGRID) [PMID 30629181]; ZBTB18 (IntAct) [PMID 35800763]; ZC3H7A (BioGRID) [PMID 30995489]; ZDHHC5 (IntAct) [PMID 31402609]; ZRANB1 (BioGRID) [PMID 33853758, 35944360].